Set: PMC8346236-NIHMS1724355-supplement-6.xlsx-HBEC Down genes-Tead peaks-Unnamed 4
Species: Homo sapiens
Database: Enrichr library Rummagene signatures
Study: PMC8346236
Set type: gene sets mined from supplementary tables of open-access papers
Resource: https://rummagene.com/

Labelled down (20):
ADAMTSL4 AJUBA ANLN ARHGEF10 CAV1 CAVIN2 FGD3 MPDZ NRP1 PAPSS2 PSRC1 RASSF5 SCEL SESN2 SORBS2 SPECC1 SUSD4 SYDE1 SYT8 UGT1A6
